Organism: Homo sapiens
Source: DISEASES (Jensen lab), knowledge channel; confidence from 1 to 5

Genes annotated directly (2):
- TWNK (twinkle mtDNA helicase): confidence 5, MedlinePlus
- POLG (DNA polymerase gamma, catalytic subunit): confidence 5, MedlinePlus

Term: sensory ataxic neuropathy, dysarthria, and ophthalmoparesis
A mitochondrial metabolism disease characterized by mitochondrial dysfunction resulting in adult onset of sensory ataxic neuropathy, dysarthria, and progressive external ophthalmoparesis that has material basis in homozygous or compound heterozygous mutation in POLG on 15q26.1.
Identifier: DOID:0111276
Synonyms: ataxia neuropathy spectrum; ATAXIA NEUROPATHY SPECTRUM DISORDERS; autosomal recessive sensory ataxic neuropathy with mitochondrial DNA deletions; EPM5; MIRAS; mitochondrial recessive ataxia syndrome
Parent terms: is a autosomal recessive disease; is a motor peripheral neuropathy; is a ophthalmoplegia; is a mitochondrial metabolism disease; is a progressive myoclonus epilepsy; is a Dysarthria
